intracellular immature spore
Homo sapiens, Harmonizome dataset COMPARTMENTS Text-mining Protein Localization Evidence Scores

A cell or part of the cell that constitutes an early developmental stage of a spore, a small reproductive body that is highly resistant to desiccation and heat and is capable of growing into a new organism, produced especially by certain bacteria, fungi, algae, and nonflowering plants. (Gene Ontology, GO_0042763)

Set type: cellular component
Association: protein-cellular component associations from automated text-mining of biomedical literature
Measurement: association by text-mining

Genes (128):
SDF2, PPP1R14B, GLB1, PLEKHG4, PGAM2, SNRPA, BPGM, PGAM1, IMP3, HEYL, GABRG2, VPS13D, ADCY2, LYZ, PEF1, CA3, PRSS30P, RPSA, CLPX, BLNK, SUCLG1, SEPTIN5, HEY2, ALPG, ALPL,
ALPP, MND1, CARS1, HNRNPR, CTDSPL, ADGRL4, KYNU, DMRTA1, TAMALIN, KLK7, TFPI, MEI1, RPS6, MOCS2, OTP, UGT1A6, CRYGD, GCN1, PYGB, PYGL, PYGM, NSF, CA2, PSG5, TES,
PI3, GNPDA1, FAP, CLPP, SLC35A2, CMAS, MMP20, RPS9, UGT2B7, UGT1A9, SRI, WDR20, VARS1, FMN1, AMT, GP2, WNT10A, TXN, PLEC, YME1L1, SGPL1, AHRR, HSP90AA1, RAP1GAP, STAM,
GLUL, TDO2, LIM2, SSPN, FZR1, METTL13, SKP1, LEP, ALB, GLRX, CA4, SEC63, UGP2, MEF2A, RIMS1, DNAH8, MYB, EXOC6, ITGA2, ACP3, SRF, TXN2, EIF5A, CX3CL1, EXOC7,
NT5E, HSP90B1, AOC3, ACSS2, HAND1, ASRGL1, SIL1, CYCS, FDPS, MYC, ANLN, UGT1A3, UGT1A4, UGT1A5, CDC14A, MTHFR, AMELX, NFIC, UGT1A1, AMELY, NFIX, FST, TPM3, BTK, CYP7A1,
ITGB1, CTSC, PTCH1
